# Glutaminolysis and Cancer

Organism: Mus musculus
Source: SMPDB, Enrichment Map gene sets
Note: members projected from human orthologs

Genes (33):
Acly, Aco2, Cs, Dhtkd1, Dlat, Dld, Dlst, Fh1, Gls2, Glud1, Got2, Idh2, Idh3a, Idh3b, Idh3g, Ldha, Me1, Mpc1, Mycbp, Pcx, Pdha1, Pdhb, Sdha, Sdhb, Sdhc,
Sdhd, Slc16a1, Slc1a4, Slc1a5, Slc38a5, Slc7a7, Suclg1, Suclg2

Identifier: SMP0002298
